Coronary-pulmonary artery fistula
Homo sapiens, Human Phenotype Ontology gene annotations

A congenital malformation with abnormal connection between one of the coronary arteries and the pulmonary artery.

Identifier: HP:0025516
Parent terms: is a Coronary artery fistula

Genes with this phenotype in their diseases (1):
- ANAPC7 (anaphase promoting complex subunit 7): Ferguson-Bonni neurodevelopmental syndrome (OMIM:619699, 1/11)
